Organism: Mus musculus
Source: miEAA, miRPathDB GO Biological process mature

microRNAs (1):
- mmu-miR-3078-5p

microRNA set: V(D)J recombination
